# embryonic small intestine

Organism: Drosophila melanogaster
Source: FlyBase phenotype annotations (phenotypic class, or the anatomical structure affected)

Anterior and small domain of the embryonic hindgut, posterior to the midgut.

Genes whose perturbation gives this phenotype (3):
- drm (drumstick): drm<unspecified> PMID:12117814
- hh (hedgehog): hh<21> PMID:11231061
- tnc (tenectin): tnc<13c> PMID:22876194

Identifier: FBbt:00005631
Parent terms: is a posterior ectoderm derivative; is a multicellular structure; part of embryonic hindgut
